Organism: Homo sapiens
Source: ChEA3 tissue library, prostate
Content: genes co-expressed with the factor in samples of this tissue

Co-expressed genes (300):
TPT1P9, RP11-64K12.1, ARMC10P1, RP1-278E11.3, HSPA8P1, RPL24P7, RPS4XP22, RPS17P5, SNRPGP2, RP11-110J1.2, HSPE1P3, LDHAP3, RP11-60C6.5, PRELID1P1, RPL7L1P4, LDHBP2, RP4-641G12.4, SLC25A5P1, SNX19P2, CTD-2349P21.1, CTB-162E12.1, HSPA8, ATF4P4, CTD-2073O6.1, RP11-692N5.2,
HSPA8P9, RP11-196I18.3, RPL24P2, FDX1P1, RP11-10G12.1, UQCRFS1P1, AC007365.4, RP5-905H7.6, RP11-819M15.2, RP11-111A24.1, CTAGE11P, SUCLA2P1, RP13-824C8.2, CYCSP39, RP11-382N13.3, RP11-321E2.9, HSPA8P5, MTND4P21, DUX4L12, USP17L17, RPS4XP8, EEF1A1P1, RP5-1057J7.1, RP11-3J10.7, CNOT4P1,
USP17L21, RPL23AP69, RP11-796G6.1, MIMS3P, SETP15, GAGE12J, RP11-247I13.3, KRTAP6-3, CTC-232H10.1, AP001342.1, RP11-283C24.2, RP11-435I3.1, OR7C2, KRT8P8, AC005251.3, LDHAP7, PHB1P3, AP000620.1, RP11-651P23.4, AD000091.3, HMGB3P6, RP1-59B16.1, AJ239321.3, RP11-752P2.2, RP11-1035H13.3,
AC005740.3, CTA-313A17.3, COX6B1P1, AC152010.1, H3P44, RANP1, RP11-728K20.1, HNRNPA1P12, HMGB1P20, RP11-390K5.1, PGAM4, RPL29P7, HAUS6P3, AC136352.1, RPL10AP2, TRAJ56, PTGES3L-AARSD1, BNIP3P15, RPS7P14, CTD-2616J11.11, RPS4XP2, RP4-738P11.3, AC008065.1, EEF2, RP11-889L3.4,
TGIF2-RAB5IF, RP11-339A7.1, AC004129.9, RPS2P48, EIF4BP1, HNRNPA1P26, TIMM8BP2, RP11-438P9.1, AP000350.10, HNRNPA1P6, UBE2SP1, RPSAP44, ENTR1P1, RPSAP14, VN1R8P, AE000658.30, PFN1P1, PARP4P1, RP11-373N22.4, PSMC1P2, RPL23AP16, GS1-466O4.5, RP5-1097F14.1, CTC-550B14.1, PPP1R14BP3,
BUB3P1, RP11-665C16.9, ANKRD20A10P, RP3-323B6.1, EEF1A1P9, AC093106.4, EEF1A1P4, HMGB1P10, RP11-359P18.5, HSP90AB1, RPL23AP76, EEF1A1P6, RP11-244J10.1, RPL36AP45, MTCO3P7, HNRNPH3P1, RP11-436H11.1, OR8J2, OR9G9, LGMNP1, MTND4LP5, RP11-107F6.4, PPIAP3, CSAG2, AC007229.3,
MTND6P16, RPL14P5, TLE1P1, HSP90AA1, RP11-321A17.3, OR4C16, RP11-485O14.1, CTD-3214H19.4, RP11-256K7.1, TUBBP1, EIF4BP9, RP11-703P11.1, RP11-522B15.1, MTCO1P49, CTD-2192J16.15, AC007679.1, RNFT1P3, NPM1P12, TRIM39-RPP21, RP11-101E3.5, RP3-468K18.5, RFK, GOT2P3, PSMC1P7, RP11-24M17.3,
AC000089.3, CTB-31N19.2, RP11-488I4.2, RP1-273G13.1, RP11-81B23.1, ALDH1B1, RPS9, PSPC1P2, RP11-345J13.1, RP11-393N4.2, RP11-530I17.2, RP11-569H17.1, AC097713.5, VN1R36P, TP53, KRT76, OR5J7P, STOML2, RP11-46I8.4, PPIAP9, SNX5P1, CYCSP25, RP11-389O22.5, NFS1, HNRNPA1P52,
PDCL3P1, GPN3P1, RP11-618I10.1, RP11-359B20.5, RP11-108B14.1, RCC1, RP4-612B15.2, RP11-109L13.1, MRPL30P1, RAD23BP1, MAPKAP1, AC079250.1, RP3-403A15.1, XPOTP1, RP11-100N21.1, CTD-2545G14.7, RP11-1378G18.1, RP11-815J4.7, PRDM12, BMS1P15, CYCSP45, XRCC6P2, RP11-227H15.7, RPS7P4, HNRNPA1P67,
RAET1M, RP11-61N20.3, AC092155.1, RPS17P17, AC073900.4, OR2AI1P, CTD-2086L14.1, IGKV2D-23, LL22NC03-88E1.17, OR5AK4P, IGLV3-6, AC018463.5, CTD-2550O8.7, CMBL, CTD-2564P9.3, MRPL57P1, EIF4A1P2, AP000349.1, AP000349.2, GSTT2, AC022210.2, RP11-165H4.2, OR52P2P, AC062016.2, KRTAP21-4P,
CTD-2033A16.2, RPS3AP50, AC007394.3, RP11-85G20.1, RP11-761N21.2, KRT18P28, RPS15AP40, NACA2, OR4R1P, AC104843.3, CTD-2063L20.1, FAM86B2, RP11-79E3.1, ZSCAN5C, TUFMP1, RP11-77K12.1, AC114755.7, ALKBH1, NPM1P5, RP11-118H4.1, RPL17P22, OR5AN2P, VDAC1P7, MIEF1, RPS27P14,
VN1R4, RPS4XP11, CTD-2184D3.1, RP11-544O24.2, SNRPFP1, TUBB8B, RPL17P41, AC006486.9, ERHP1, RPL31P28, RP11-20B24.3, MRPL45, RP11-402P6.12, RP11-278L15.6, LSM3P3, MEIS3P2, HTR3A, CTD-2517O10.5, ATP5F1CP1, AC009362.2, EEF1GP5, POLE3, NEIL2, RP11-372E1.7, ATP5PDP2

Transcription factor: CCDC169-SOHLH2 (CCDC169-SOHLH2 readthrough)
